Relations of Homo sapiens PHF6 in MSigDB transcription factor motif sets, through Pathway Commons

PHF6 has its expression controlled by CBFA2T2; CBFA2T3; DDIT3; ESRRA; FOXJ2; FOXO4; GABPA; GABPB1; GABPB2; GATA2; HSF1; IRF8; MAZ; MYOG; POU2F1; POU3F2; RUNX1; RUNX2; SOX9; SP3; TCF3; YY1; ZIC2; ZIC3; ZNF384.